Organism: Gallus gallus
Source: Gene Ontology annotations
Aspect: cellular component
Evidence codes: IEA electronic annotation

Genes annotated directly (2):
- TRIM32 (tripartite motif containing 32): located in, IEA
- MYBPC3 (myosin binding protein C3): located in, IEA

GO term: striated muscle myosin thick filament
Bipolar filaments formed of polymers of a muscle-specific myosin II isoform, found in the middle of sarcomeres in myofibrils.
Identifier: GO:0005863
Parent terms: is a myosin filament; is a myofilament; part of sarcomere
